alpha-N-acetylgalactosaminidase activity
Mus musculus, Gene Ontology annotations

Catalysis of the hydrolysis of terminal non-reducing N-acetyl-D-galactosamine residues in N-acetyl-alpha-D-galactosaminides.

Identifier: GO:0008456
Parent terms: is a hexosaminidase activity
Aspect: molecular function
Evidence codes: IEA electronic annotation; ISO sequence orthology; ISS sequence or structural similarity

Genes annotated directly (1):
- Naga (N-acetyl galactosaminidase, alpha): enables, IEA; ISS; ISO
